Organism: Homo sapiens
Source: Harmonizome dataset Pathway Commons Protein-Protein Interactions
Set type: interacting protein
Association: protein-protein associations from low-throughput or high-throughput protein-protein interaction data
Measurement: association by data aggregation

Genes (355):
AAR2, ABCD3, ABL1, ABRAXAS1, ABRAXAS2, ACTR3, AHNAK, AKAP11, AKT1, AKT2, AKT3, ALB, ANAPC1, ANAPC11, ANAPC2, ANAPC4, ANAPC7, ANXA4, ANXA8, ANXA8L1, ARF4, ARID4A, ATAD3B, ATR, ATRIP,
BABAM1, BABAM2, BAG5, BARD1, BIRC6, BMAL1, BRCA1, BRCA2, BRCC3, BSG, BTG1, C2CD5, CA2, CABLES1, CABLES2, CALM1, CAPZA1, CAPZA2, CAPZB, CASK, CCDC124, CCDC8, CCNA1, CCNB1, CCNB2,
CCND1, CCND2, CCND3, CCNE1, CCNE2, CCNH, CCNJ, CCNO, CCP110, CCT2, CCT3, CCT4, CCT5, CCT6A, CCT7, CCT8, CDC20, CDC23, CDC25A, CDC25B, CDC25C, CDC27, CDC6, CDK1, CDK13,
CDK17, CDK18, CDK2, CDK3, CDK4, CDK5, CDK6, CDK7, CDKN1A, CDKN1B, CDKN1C, CDKN2A, CDT1, CHAF1A, CKS1B, CKS2, COPS2, COPS5, COPS6, CORO1C, CPNE1, CPS1, CREBBP, CTBP2, CTNNB1,
CUL1, DCAF7, DDB1, DDX5, DHX30, DHX9, DICER1, DPY30, DTNBP1, DYNC1H1, DYNLL1, DYNLL2, DYRK1A, DYRK1B, E2F1, E2F2, E2F3, E2F4, E2F5, EBNA1BP2, EDC4, EEF1A2, EFTUD2, EIF2AK2, EIF4A1,
EIF6, ENAH, EP300, EP400, ERP44, ESPL1, EZR, F7, FAM117A, FAM117B, FAM53C, FARSA, FARSB, FEN1, FIBP, FNTA, FNTB, FOLR1, FOXK1, FOXM1, FTSJ3, FZR1, GDI2, GLCCI1, GLUD1,
GMNN, GNAI2, GNB1, GNB2, GNB4, GNL3, GOLGA2, GTPBP4, H1-1, H1-2, H1-5, HERC5, HIRA, HNRNPA1, HNRNPA1L2, HNRNPC, HNRNPCL1, HNRNPU, HSP90AA1, HSP90AB1, IDE, IFRD1, IFT54, IMPDH2, IQGAP1,
ISCU, ITGB3BP, KAT2B, KAT8, KCTD17, KIAA0232, KIF24, KRT1, LIN37, LIN52, LIN54, LIN7C, LIN9, LYAR, LZTS2, MAD1L1, MAPK15, MCM2, MCM3, MCM4, MCM5, MCM6, MCM7, MCM8, MDC1,
MDM2, MISP, MNAT1, MOV10, MSL3, MYBL2, MYCN, NAE1, NEXN, NFYA, NFYB, NOC3L, NOP2, NOP53, NRDC, NSUN2, ORC1, ORC2, ORC3, ORC4, ORC5, ORC6, PABPC4, PALM2AKAP2, PCNA,
PDLIM7, PFAS, PGK1, PGR, PHGDH, PKM, PKMYT1, POLA1, PPIA, PPL, PPP1CA, PPP1CC, PPP1R12A, PPP1R3F, PRC1, PRKACA, PRKAR1A, PRKRA, PRPF8, PSMA1, PSMA2, PSMA3, PSMA4, PSMA5, PSMA6,
PSMA7, PSMB1, PSMB10, PSMB2, PSMB3, PSMB4, PSMB5, PSMB6, PSMB7, PSMB8, PSMB9, PSMC1, PSMC2, PSMC3, PSMC4, PSMC5, PSMC6, PSMD1, PSMD10, PSMD11, PSMD12, PSMD13, PSMD14, PSMD2, PSMD3,
PSMD4, PSMD5, PSMD6, PSMD7, PSMD8, PSMD9, PSME1, PSME2, PSME3, PSMF1, PTGES3, PTMA, PTP4A1, PURA, RAD23A, RB1, RBBP4, RBL1, RBL2, RBX1, RFC4, RNF169, RPA1, RRN3, SAMHD1,
SERPINB5, SIPA1L1, SIPA1L2, SIPA1L3, SKI, SKP1, SKP2, SNRNP200, SNRNP40, SP1, SPECC1, SPRR2A, SPRR2B, SPRR2E, SPTBN2, SSB, SSBP1, SSU72, STAU1, STAU2, STIP1, SVIL, TAF1, TARBP2, TCOF1,
TCP1, TECR, TFDP1, TFDP2, THNSL1, TJP1, TMEM94, TMOD3, TOLLIP, TOP1, TP53, TP73, TRAP1, TRIM29, TRIM33, TROAP, TYMP, UBA3, UBC, UBTF, UHRF2, UIMC1, USP11, USP37, WDR48,
WDR6, WEE1, XRN2, ZNF346, ZNF516

Gene list: CCNA2
cyclin A2. The protein encoded by this gene belongs to the highly conserved cyclin family, whose members are characterized by a dramatic periodicity in protein abundance through the cell cycle. Cyclins function as regulators of CDK kinases. Different cyclins exhibit distinct expression and degradation patterns which contribute to the temporal coordination of each mitotic event. In contrast to cyclin A1, which is present only in germ cells, this cyclin is expressed in all tissues tested. This cyclin binds and activates CDC2 or CDK2 kinases, and thus promotes both cell cycle G1/S and G2/M transitions. [provided by RefSeq, Jul 2008] (NCBI Entrez Gene Database, 890)
Link: http://www.ncbi.nlm.nih.gov/gene/890
